Organism: Gallus gallus
Source: Gene Ontology annotations
Aspect: biological process
Evidence codes: IEA electronic annotation

Genes annotated directly (2):
- RAB3A (RAB3A, member RAS oncogene family): involved in, IEA
- UNC13D (unc-13 homolog D): involved in, IEA

Further genes annotated to more specific terms (13):
RPH3A ITGB2 LAMP1 CACNA1S FGR RPH3AL SNX4 HYAL3 AP1G1 DOC2B CACNA1F CACNA1G SYT4

GO term: positive regulation of regulated secretory pathway
Any process that activates or increases the frequency, rate or extent of regulated secretory pathway.
Identifier: GO:1903307
Synonyms: up regulation of regulated secretory pathway; up-regulation of regulated secretory pathway; upregulation of regulated secretory pathway
Parent terms: is a positive regulation of exocytosis; is a regulation of regulated secretory pathway
Regulates: positively regulates regulated exocytosis
Child terms with annotated genes: positive regulation of leukocyte degranulation (5); positive regulation of calcium ion-dependent exocytosis (8)
